# regulation of body fluid levels

Organism: Rattus norvegicus
Source: Gene Ontology annotations
Aspect: biological process
Further genes annotated only to more specific terms: 354
Evidence codes: IEA electronic annotation; IMP mutant phenotype; ISO sequence orthology; TAS traceable author statement

Any process that modulates the levels of body fluids.

Genes annotated directly (8):
- Heg1 (heart development protein with EGF-like domains 1): acts upstream of or within, ISO
- Nppa (natriuretic peptide A): involved in, TAS PMID:11751587
- Ephb2 (Eph receptor B2): involved in, IEA; ISO
- Pdss2 (decaprenyl diphosphate synthase subunit 2): acts upstream of or within, ISO
- Scnn1a (sodium channel epithelial 1 subunit alpha): involved in, IMP PMID:16258001
- Clcnka (chloride voltage-gated channel Ka): acts upstream of or within, ISO
- Rln1 (relaxin 1): involved in, TAS PMID:11830674
- Aplnr (apelin receptor): involved in, IMP PMID:12787050

Genes annotated directly: involved in, IEA (8):
Trpv1 Trpv4 Ptger3 F10 F7 F2 Proz Npr3

Identifier: GO:0050878
Parent terms: is a regulation of biological quality
Child terms with annotated genes: body fluid secretion (102); hemostasis (130); regulation of urine volume (30); regulation of saliva secretion (10); multicellular organismal-level water homeostasis (27); regulation of mucus secretion (17); regulation of pancreatic juice secretion (9); regulation of hemostasis (68); regulation of lactation (21); regulation of renal water transport (1)
